PROX1 (prospero homeobox 1)
Homo sapiens, ChEA3 tissue library, adipose

Content: genes co-expressed with the factor in samples of this tissue

Co-expressed genes (300):
STAB2, IGKV3-11, IGHJ5, IGHV1OR15-3, IGKV2-29, IGHG4, IGHV4-59, IGHV4-4, CCL21, IGHV3-48, IGHG2, IGHV2-5, IGKV3-20, GRIA2, IGHV3-23, IGKC, IGHV1-3, CYSLTR2, MZB1, CRB2, IGHG3, IGHV3-66, IGLV2-11, IGKV3-15, IGKV2-30,
ART4, CGNL1, COL4A4, MUC16, IGHA1, COL4A3, IGHV3-7, IGHV4-39, IGKV1D-39, IGHV3-21, IGKV1-27, IGHV3-15, IGKV2D-28, IGKV4-1, RYR2, ILDR2, ARFGEF3, DERL3, C3, IGLV6-57, IGHV1-69, IGLV1-47, C7, IGKV1-17, IGLV2-8,
COL6A6, KCNK5, IGLV3-19, IGHJ4, IGHV3-74, JCHAIN, IGKV1-33, IGLV1-40, PXDNL, TBX20, IGHV1-18, ERN1, AC233755.2, SIK1, GATA4, IGHV2-70, RP11-415I12.2, TMOD2, NR4A2, PDE4B, CCNB1IP1P3, NR4A3, IGHV2-26, IGHG1, CNKSR3,
IGLV1-51, CATSPERB, IGLC3, IGHV3-64, LETM2, UGT8, IGKV3D-20, LONRF2, MACF1, IGHV3-20, ZNF331, MYO5B, SYTL1, CFB, IGLV1-44, TFPI, FLRT2, TFF3, IGKJ5, REL, NPHS1, CCDC85C, ILDR1, CCDC141, ZNF98,
DAPK1, GRHL2, CXCR6, PLCXD3, IGKJ4, IGKV2-28, IGHV3-13, ANKRD36BP2, KCNT2, CHDH, TC2N, IGKV1-5, BCO2, KCNN3, IGHV1-46, HEYL, IGHV1-24, MYRF, SCN7A, PTN, IGHV4-61, IGLV4-69, CD69, ARAP2, IGKV1-9,
RPS20P22, PKHD1L1, DLG2, IGLV2-18, IGHV3-49, NR4A1, IGHA2, GRB7, RP11-43D4.2, IGHV4-55, ASTN1, RANBP2, A1CF, TMOD1, CHD1, IGKV1-12, JMJD1C, HIVEP1, KDM6B, ZC3H11D, KCNA3, ABI2, PGM5P2, KRT8, PKHD1,
CH17-212P11.4, CDH19, VPS13B, FHIP1A, LSAMP, PGAP1, IGLC1, ITPR1, BTG2, JUNB, VAV3, INMT, EZR, IGLV3-21, IGHV1-58, RP11-391L3.5, CH17-60O17.5, RASEF, ESRP2, PLXNA2, HNRNPA1P70, DNAH11, TUT4, KMT2A, SFT2D2,
IGLV4-60, IGLL5, NEDD4, INPP4B, SMTNL2, LRRC37A4P, RALGAPA2, CH17-224D4.1, DOCK4, FOSL2, MCTP2, FAM153B, ATP11A, ZNF460, ACKR2, SHISA9, IGHV3-33, COLGALT2, ARHGAP26, CXADR, OSM, RNF152, FRMD4B, SEMA4A, IGHV3-43,
USP36, IGKV2D-29, USP54, DNAH7, IGKV3-7, KYNU, RAB17, GGT6, CYP3A5, ZNF814, HELB, C1orf210, IGLV1-36, HUWE1, CGN, STON2, ADAMTS4, EGR3, RP11-484L7.2, CH507-42P11.8, ZFP36, PROM1, ANKRD44, SLC2A3, C1orf116,
FCRL5, FAM110C, BAZ2B, DNAJC22, FOSB, MSI2, KMT2C, NIPBL, DUSP16, IGHV1-2, SMG1P5, NFKBIZ, ATP10B, FBXL2, IGLV2-23, NSG1, GADL1, CHD6, ADAMTSL2, NOPCHAP1, SON, NF1, DPY19L2P2, SUSD4, IGKV1-6,
RNF213, CSRNP1, PTPN2, TRRAP, SGSM1, SMG1, IGHV1-69-2, SPINK9, RPAP2, AC003080.4, GRID2, IGHV3-72, RP11-536C10.3, ATAD2B, RP11-293A21.2, CHRM3, CCDC198, HOOK1, HTN1, GRB10, TGFB3, DUSP1, PEBP1P3, GATA6, PRDM6,
SLC4A4, ASB3, FAM3B, STX19, ZNF407, IL17RD, SLFN12L, RP11-294C11.2, ABCA8, MAP3K9, SLC7A2, BMP8B, WDFY4, KAT6A, ELAPOR1, RP11-455G16.1, IGSF11, CNTNAP2, EP300, NCMAP, ASH1L, RALGAPA1, HBEGF, SLC4A5, ESRP1
